# endoderm development (GO:0007492)

Organism: Rattus norvegicus
Source: miEAA, GO Annotations indirect mature

microRNAs (5):
rno-miR-146a-5p, rno-miR-290, rno-miR-29a-3p, rno-miR-34a-3p, rno-miR-34a-5p
